microRNA set: GO0008527 taste receptor activity
Species: Homo sapiens
Database: miEAA, miRWalk GO mature

microRNAs (2):
- hsa-miR-142-3p
- hsa-miR-26b-5p
